Organism: Gallus gallus
Source: Gene Ontology annotations
Aspect: molecular function
Evidence codes: IBA biological aspect of ancestor; IEA electronic annotation; ISS sequence or structural similarity

Genes annotated directly (2):
- GLTSCR2 (glioma tumor suppressor candidate region gene 2): enables, IBA; IEA
- TST (thiosulfate sulfurtransferase): enables, IEA; ISS

Genes annotated directly: enables, IEA (5):
- GTF3A (general transcription factor IIIA)
- MDM2 (MDM2 proto-oncogene)
- RPF2 (ribosome production factor 2 homolog)
- RPL5 (ribosomal protein L5)
- RRS1 (ribosome biogenesis regulator homolog)

GO term: 5S rRNA binding
Binding to a 5S ribosomal RNA, the smallest RNA constituent of a ribosome.
Identifier: GO:0008097
Parent terms: is a rRNA binding
